Barrett's Adenocarcinoma
Homo sapiens, DisGeNET, all sources

UMLS: C1332460
Class: Neoplastic Process

Score below 0.1, mostly text-mined (31):
ERBB2, TP53, PTGS2, APC, BCL2, BRAF, CTNNB1, EGFR, EPHB2, GRB7, HRAS, HSPB1, HSPB2, KRAS, MGMT, MT-CO2, SLC67A1, MAPK1, MAP2K7, SAFB, SI, VEGFA, SOCS1, HSPB3, SOCS3,
PDCD4, KRT20, AICDA, RHBDF2, LIAT1, MTCO2P12
